Relations of Homo sapiens ZNF296 in curated interaction databases, through Pathway Commons

ZNF296 interacts with BCL11A (BioGRID) [PMID 24981860]; BCL11B (BioGRID) [PMID 33961781]; BPTF (BioGRID) [PMID 24981860]; BRMS1L (BioGRID) [PMID 24981860]; C17orf49 (BioGRID) [PMID 24981860]; CDK2AP1 (BioGRID) [PMID 24981860]; CHD3 (BioGRID) [PMID 24981860]; CHD4 (BioGRID) [PMID 28977666]; CRYAA (IntAct) [PMID 32814053]; FGFR3 (IntAct) [PMID 32814053]; FKBP1A (IntAct) [PMID 32814053]; GIPC1 (IntAct) [PMID 32814053]; GRN (IntAct) [PMID 32814053]; H1-2 (IntAct/BioGRID) [PMID 30021884]; HJURP (BioGRID) [PMID 24981860]; HMGXB4 (BioGRID) [PMID 24981860]; HSPA2 (IntAct) [PMID 32814053]; L3MBTL2 (IntAct/BioGRID) [PMID 28514442, 33961781]; LIN37 (BioGRID) [PMID 24981860]; LIN52 (BioGRID) [PMID 24981860]; LIN9 (BioGRID) [PMID 24981860]; MAP3K20 (BioGRID) [PMID 33961781]; MBD2 (BioGRID) [PMID 24981860]; MBD3L1 (IntAct/BioGRID) [PMID 26186194, 28514442, 33961781]; MBD3L2 (BioGRID) [PMID 33961781].
ZNF296 interacts with MTA3 (BioGRID) [PMID 24981860]; MYBL2 (BioGRID) [PMID 24981860]; PRPS1 (IntAct) [PMID 32814053]; PWWP2A (BioGRID) [PMID 24981860]; RBBP4 (IntAct/BioGRID) [PMID 27705803, 33961781]; RBBP7 (IntAct/BioGRID) [PMID 27705803]; RIGI (BioGRID) [PMID 32513696]; RNF11 (IntAct) [PMID 32814053]; SAP30 (BioGRID) [PMID 24981860]; SNCA (IntAct) [PMID 32814053]; SUDS3 (BioGRID) [PMID 24981860]; TOP3B (BioGRID) [PMID 35748872]; TOR1AIP1 (IntAct) [PMID 32814053]; UBQLN1 (IntAct) [PMID 32814053].